# cell migration involved in sprouting angiogenesis

Organism: Bos taurus
Source: Gene Ontology annotations
Aspect: biological process
Evidence codes: IEA electronic annotation; ISS sequence or structural similarity

The orderly movement of endothelial cells into the extracellular matrix in order to form new blood vessels involved in sprouting angiogenesis.

Genes annotated directly (1):
- GPLD1 (glycosylphosphatidylinositol specific phospholipase D1): involved in, IEA; ISS

Genes annotated directly: involved in, IEA (11):
- MIA3 (MIA SH3 domain ER export factor 3)
- GREM1 (gremlin 1, DAN family BMP antagonist)
- PIK3R3 (phosphoinositide-3-kinase regulatory subunit 3)
- CDH5 (cadherin 5)
- CLEC14A (C-type lectin domain containing 14A)
- AKT1 (AKT serine/threonine kinase 1)
- SRF (serum response factor)
- EHD4 (EH domain containing 4)
- EFNB2 (ephrin B2)
- MMRN2 (multimerin 2)
- FGF2 (fibroblast growth factor 2)

Identifier: GO:0002042
Parent terms: is a blood vessel endothelial cell migration; part of sprouting angiogenesis
